# spliceosomal complex

Organism: Nakaseomyces glabratus CBS 138
Source: Gene Ontology annotations
Aspect: cellular component
Evidence codes: IEA electronic annotation

Any of a series of ribonucleoprotein complexes that contain snRNA(s) and small nuclear ribonucleoproteins (snRNPs), and are formed sequentially during the spliceosomal splicing of one or more substrate RNAs, and which also contain the RNA substrate(s) from the initial target RNAs of splicing, the splicing intermediate RNA(s), to the final RNA products. During cis-splicing, the initial target RNA is a single, contiguous RNA transcript, whether mRNA, snoRNA, etc., and the released products are a spliced RNA and an excised intron, generally as a lariat structure. During trans-splicing, there are two initial substrate RNAs, the spliced leader RNA and a pre-mRNA.

Genes annotated directly: part of, IEA (16):
CAGL0C02497g CAGL0D02150g CAGL0E01023g CAGL0F08701g CAGL0G09933g CAGL0I02266g CAGL0J03630g CAGL0J09592g CAGL0K01573g CAGL0L04350g CAGL0L07260g CAGL0L07458g CAGL0L09449g CAGL0M04631g CAGL0M11814g SMD2

Further genes annotated to more specific terms (7):
- CAGL0A02772g
- CAGL0F07139g
- CAGL0L05896g
- CAGL0L08404g
- CAGL0L11792g
- HSP60 (chaperone ATPase HSP60)
- SSA3

Identifier: GO:0005681
Synonyms: spliceosome complex
Parent terms: is a nuclear protein-containing complex; is a ribonucleoprotein complex
Child terms with annotated genes: U2-type spliceosomal complex (4); catalytic step 2 spliceosome (1); post-mRNA release spliceosomal complex (13)
